interstrand cross-link repair
Xenopus laevis, Gene Ontology annotations

Removal of a DNA interstrand crosslink (a covalent attachment of DNA bases on opposite strands of the DNA) and restoration of the DNA. DNA interstrand crosslinks occur when both strands of duplex DNA are covalently tethered together (e.g. by an exogenous or endogenous agent), thus preventing the strand unwinding necessary for essential DNA functions such as transcription and replication.

Identifier: GO:0036297
Synonyms: ICL repair
Parent terms: is a DNA repair
Aspect: biological process
Evidence codes: IDA direct assay; IEA electronic annotation

Genes annotated directly (6):
- hmces.L (5-hydroxymethylcytosine binding, ES cell specific L homeolog): acts upstream of or within, IDA PMID:33321094; IDA PMID:35534579; IDA PMID:36608669
- neil3.L (nei-like DNA glycosylase 3 L homeolog): acts upstream of or within, IDA PMID:30842657
- rfwd3.L (ring finger and WD repeat domain 3 L homeolog): acts upstream of or within, IDA PMID:33321094; IEA
- rfwd3.S (ring finger and WD repeat domain 3 S homeolog): acts upstream of or within, IDA PMID:33321094; IEA
- traip.L (TRAF interacting protein L homeolog): acts upstream of or within, IDA PMID:30842657
- vcp.S (valosin containing protein S homeolog): acts upstream of or within, IDA PMID:30842657

Genes annotated directly: acts upstream of or within, IEA (8):
fancl.L, faap24.L, faap100.L, fanca.L, fancf.L, fancc.L, fancg.S, fan1.L
